Organism: Rattus norvegicus
Source: Gene Ontology annotations
Aspect: molecular function
Evidence codes: IEA electronic annotation; ISO sequence orthology

Genes annotated directly (1):
- Brd1 (bromodomain containing 1): enables, IEA; ISO

GO term: unmodified histone reader activity
A histone reader that specifically binds either to an unmodified histone.
Identifier: GO:0140063
Parent terms: is a histone reader activity
